# peripheral nervous system axon regeneration (GO:0014012)

Organism: Homo sapiens
Source: miEAA, GO Annotations indirect mature

microRNAs (11):
- hsa-miR-20b-3p
- hsa-miR-3137
- hsa-miR-335-5p
- hsa-miR-3606-3p
- hsa-miR-3686
- hsa-miR-4652-3p
- hsa-miR-4732-5p
- hsa-miR-4743-3p
- hsa-miR-513a-3p
- hsa-miR-513c-3p
- hsa-miR-6832-5p
